CSNK2A1 (Homo sapiens): relations recorded in MSigDB transcription factor motif sets

CSNK2A1 has its expression controlled by ESRRA; FOXO4; LEF1; PAX4; PPARA; SP1.